Organism: Homo sapiens
Source: Harmonizome dataset TISSUES Text-mining Tissue Protein Expression Evidence Scores
Set type: tissue
Association: protein-tissue associations from automated text-mining of biomedical literature
Measurement: association by text-mining

Genes (120):
- CALCA (calcitonin related polypeptide alpha)
- RET (ret proto-oncogene)
- CEACAM4 (CEA cell adhesion molecule 4)
- SST (somatostatin)
- ASCL1 (achaete-scute family bHLH transcription factor 1)
- RREB1 (ras responsive element binding protein 1)
- SSTR2 (somatostatin receptor 2)
- ACTR1B (actin related protein 1B)
- HPGD (15-hydroxyprostaglandin dehydrogenase)
- TNFSF8 (TNF superfamily member 8)
- TPCN1 (two pore segment channel 1)
- MIR183 (microRNA 183)
- IL2 (interleukin 2)
- CALCR (calcitonin receptor)
- CEACAM7 (CEA cell adhesion molecule 7)
- SSTR5 (somatostatin receptor 5)
- ADAP1 (ArfGAP with dual PH domains 1)
- CASR (calcium sensing receptor)
- CHGA (chromogranin A)
- SSTR1 (somatostatin receptor 1)
- CD4 (CD4 molecule)
- CCK (cholecystokinin)
- PAM16 (presequence translocase associated motor 16)
- S100A13 (S100 calcium binding protein A13)
- GAB1 (GRB2 associated binding protein 1)
- MAP1LC3B (microtubule associated protein 1 light chain 3 beta)
- BCL2L11 (BCL2 like 11)
- MTOR (mechanistic target of rapamycin kinase)
- AKT1 (AKT serine/threonine kinase 1)
- PTGS2 (prostaglandin-endoperoxide synthase 2)
- CALCB (calcitonin related polypeptide beta)
- RPIA (ribose 5-phosphate isomerase A)
- HES2 (hes family bHLH transcription factor 2)
- TPX2 (TPX2 microtubule nucleation factor)
- MBOAT4 (membrane bound ghrelin O-acyltransferase MBOAT4)
- CD58 (CD58 molecule)
- FGG (fibrinogen gamma chain)
- UPRT (uracil phosphoribosyltransferase homolog)
- PSPN (persephin)
- PAX1 (paired box 1)
- ITPA (inosine triphosphatase)
- TNFSF14 (TNF superfamily member 14)
- HES6 (hes family bHLH transcription factor 6)
- ATF1 (activating transcription factor 1)
- GRAP2 (GRB2 related adaptor protein 2)
- ALOX15 (arachidonate 15-lipoxygenase)
- FSTL3 (follistatin like 3)
- RPS6KB1 (ribosomal protein S6 kinase B1)
- TRAC (T cell receptor alpha constant)
- CCND1 (cyclin D1)
- CD48 (CD48 molecule)
- GHRL (ghrelin and obestatin prepropeptide)
- SLC5A5 (solute carrier family 5 member 5)
- SNED1 (sushi, nidogen and EGF like domains 1)
- NME1 (NME/NM23 nucleoside diphosphate kinase 1)
- CD86 (CD86 molecule)
- BCO1 (beta-carotene oxygenase 1)
- PCYT1A (phosphate cytidylyltransferase 1A, choline)
- NAA10 (N-alpha-acetyltransferase 10, NatA catalytic subunit)
- MLNR (motilin receptor)
- RAMP3 (receptor activity modifying protein 3)
- CD244 (CD244 molecule)
- MAP3K20 (mitogen-activated protein kinase kinase kinase 20)
- CEACAM5 (CEA cell adhesion molecule 5)
- PAX9 (paired box 9)
- GFRA1 (GDNF family receptor alpha 1)
- ENO2 (enolase 2)
- CD80 (CD80 molecule)
- PROC (protein C, inactivator of coagulation factors Va and VIIIa)
- DUSP1 (dual specificity phosphatase 1)
- PCSK2 (proprotein convertase subtilisin/kexin type 2)
- GART (phosphoribosylglycinamide formyltransferase, phosphoribosylglycinamide synthetase, phosphoribosylaminoimidazole synthetase)
- NPB (neuropeptide B)
- STMN2 (stathmin 2)
- MBP (myelin basic protein)
- HSPA4 (heat shock protein family A (Hsp70) member 4)
- RAMP1 (receptor activity modifying protein 1)
- FRS2 (fibroblast growth factor receptor substrate 2)
- NPAT (nuclear protein, coactivator of histone transcription)
- PCSK1 (proprotein convertase subtilisin/kexin type 1)
- HEY2 (hes related family bHLH transcription factor with YRPW motif 2)
- CTLA4 (cytotoxic T-lymphocyte associated protein 4)
- CDR1 (cerebellar degeneration related 1)
- TRAF3 (TNF receptor associated factor 3)
- GRP (gastrin releasing peptide)
- TUBA1A (tubulin alpha 1a)
- TCF7 (transcription factor 7)
- TRH (thyrotropin releasing hormone)
- FST (follistatin)
- TCF7L2 (transcription factor 7 like 2)
- NRAS (NRAS proto-oncogene, GTPase)
- PAM (peptidylglycine alpha-amidating monooxygenase)
- GDNF (glial cell derived neurotrophic factor)
- USF2 (upstream transcription factor 2, c-fos interacting)
- ZHX2 (zinc fingers and homeoboxes 2)
- NTS (neurotensin)
- CHGB (chromogranin B)
- KIF15 (kinesin family member 15)
- PTTG1 (PTTG1 regulator of sister chromatid separation, securin)
- CST4 (cystatin S)
- ENGASE (endo-beta-N-acetylglucosaminidase)
- CST3 (cystatin C)
- TNF (tumor necrosis factor)
- REL (REL proto-oncogene, NF-kB subunit)
- CILK1 (ciliogenesis associated kinase 1)
- SPINK1 (serine peptidase inhibitor Kazal type 1)
- USF1 (upstream transcription factor 1)
- TPH1 (tryptophan hydroxylase 1)
- GCG (glucagon)
- DBH (dopamine beta-hydroxylase)
- SERPINE1 (serpin family E member 1)
- GCGR (glucagon receptor)
- HEY1 (hes related family bHLH transcription factor with YRPW motif 1)
- MTHFR (methylenetetrahydrofolate reductase)
- ICAM1 (intercellular adhesion molecule 1)
- OSTC (oligosaccharyltransferase complex non-catalytic subunit)
- SYP (synaptophysin)
- LAMA2 (laminin subunit alpha 2)
- MCF2 (MCF.2 cell line derived transforming sequence)
- NF1 (neurofibromin 1)

Set: medullary thyroid carcinoma cell line
